Set: lfa1induced
Species: Homo sapiens
Database: Harmonizome dataset GeneRIF Biological Term Annotations
Set type: biological term
Association: gene-biological term associations from literature-supported statements describing functions of genes
Measurement: association by literature curation

Genes (7):
- ELAVL1 (ELAV like RNA binding protein 1)
- ITGAL (integrin subunit alpha L)
- MAP2K3 (mitogen-activated protein kinase kinase 3)
- MAPK14 (mitogen-activated protein kinase 14)
- RAC1 (Rac family small GTPase 1)
- RAC2 (Rac family small GTPase 2)
- VAV1 (vav guanine nucleotide exchange factor 1)
